Organism: Homo sapiens
Source: Probes & Drugs

Targets (12):
- PMP22 (peripheral myelin protein 22): biochemical pActivity 4.07
- LEF: biochemical pActivity 4.6
- NPSR1 (neuropeptide S receptor 1): biochemical pActivity 5.0
- MEN1 (menin 1): biochemical pActivity 4.7
- CHRM1 (cholinergic receptor muscarinic 1): biochemical pActivity 5.1
- CYP2D6 (cytochrome P450 family 2 subfamily D member 6 (gene/pseudogene)): biochemical pActivity 5.2
- CYP3A4 (cytochrome P450 family 3 subfamily A member 4): biochemical pActivity 4.7
- SLC6A3 (solute carrier family 6 member 3): biochemical pActivity 8.29; cellular pActivity 8.21
- TSHR (thyroid stimulating hormone receptor): biochemical pActivity 4.85
- CYP2C19 (cytochrome P450 family 2 subfamily C member 19): biochemical pActivity 5.1
- KMT2A (lysine methyltransferase 2A): biochemical pActivity 4.7
- THPO (thrombopoietin): biochemical pActivity 4.6

Compound: BTCP maleate
